Organism: Homo sapiens
Source: Enrichr library Rummagene signatures
Set type: gene sets mined from supplementary tables of open-access papers
Resource: https://rummagene.com/

Labelled down (35):
B3GAT1, KIF21B, CBX2, TEAD3, KCTD15, TP53, DNAAF9, CHST3, HIF3A, ESPL1, LRFN4, ANKRD52, LINGO1, PLEKHB1, SLC5A6, ZNF512B, MDFI, HIP1, SOX12, USP28, COL9A1, BEND3, ZSWIM4, E2F2, SLC45A4,
LIMD2, NYNRIN, CDCA8, RIMS3, TTLL4, ZFYVE26, PTPRU, BCORL1, CCNF, ZBTB46

Gene set: PMC6889369-mmc5.xlsx-C - Targets Down PE Vs islet-Table S4 - Analysis Of Predicted Direct Targets For poly-miR C Poly-miR Predicted Direct Targets With Lower Expression In Islet Than PE
Study: PMC6889369
